Organism: Mus musculus
Source: miEAA, miRWalk GO mature

microRNAs (7):
mmu-miR-9-5p, mmu-miR-362-5p, mmu-miR-149-5p, mmu-miR-758-3p, mmu-miR-223-3p, mmu-miR-425-5p, mmu-miR-324-3p

microRNA set: GO0071257 cellular response to electrical stimulus
